Organism: Danio rerio
Source: FishEnrichr library GO Biological Process GeneRIF
Set type: genes linked to the term through PubMed papers that mention both

Genes (9):
egfl7, lama1, nocta, noctb, opn5, sox11a, sox11b, tet2, tet3

Set: retina layer formation (GO:0010842)
